Organism: Homo sapiens
Source: Enrichr library Rummagene transcription factors
Set type: gene sets mined from supplementary tables of open-access papers
Resource: https://rummagene.com/

Genes (23):
- LHX4 (LIM homeobox 4)
- LIMD2 (LIM domain containing 2)
- LILRA4 (leukocyte immunoglobulin like receptor A4)
- LMO2 (LIM domain only 2)
- LIMS1 (LIM zinc finger domain containing 1)
- LMX1A (LIM homeobox transcription factor 1 alpha)
- LHX6 (LIM homeobox 6)
- LILRB1 (leukocyte immunoglobulin like receptor B1)
- LIF (LIF interleukin 6 family cytokine)
- LMOD1 (leiomodin 1)
- LILRB2 (leukocyte immunoglobulin like receptor B2)
- LILRA3 (leukocyte immunoglobulin like receptor A3)
- LMAN1L (lectin, mannose binding 1 like)
- LILRA1 (leukocyte immunoglobulin like receptor A1)
- LILRB5 (leukocyte immunoglobulin like receptor B5)
- LILRA6 (leukocyte immunoglobulin like receptor A6)
- LIMK1 (LIM domain kinase 1)
- LILRA2 (leukocyte immunoglobulin like receptor A2)
- LIFR (LIF receptor subunit alpha)
- LHX3 (LIM homeobox 3)
- LILRA5 (leukocyte immunoglobulin like receptor A5)
- LIPC (lipase C, hepatic type)
- LMO7 (LIM domain 7)

Gene set: PMC4122406-pone.0104158.s010.pdf-48-LHX2 LHX2
Study: PMC4122406
